Organism: Homo sapiens
Source: Enrichr library PhenGenI Association 2021
Set type: genes mapped to variants associated with a trait
Resource: https://www.ncbi.nlm.nih.gov/gap/phegeni

Genes (115):
MIR3125, SNORA59A, LOC101927874, FLNB, BMP2, ARRDC4, ELP4, CDC42EP1, ARSJ, NICN2P, TSHR, CDC42BPA, DCLK1, LRP1B, H1-0, MIR612, BCAS3, CDKN2B-AS1, SIX1, UNC5C, PSCA, ADAMTS8, CNBD1, HSPA12A, KLF12,
RNY1P5, HORMAD2, FAM66B, RPS3AP46, RPS15AP4, NR2F2-AS1, ARID3A, TRIB2, COL8A1, CTNNA3, CARD10, DHRS3, DLK1, MYH9, ATOH7, TRIOBP, MALAT1, PEX14, MIR4494, RAPGEF3, DNAJA1P4, PDE2A, SCFD2, RPL6P25, VGLL4,
UNGP1, COQ10BP2, CDKN2B, RPS18P3, MIR5003, NMUR2, FAM169BP, ASB7, KRT19P4, ART2P, RNA5SP213, HNRNPCP9, KPNB1, ABO, UGT8, ZNRD2-DT, ABI3BP, RPAP3, ZNRD2, DUSP1, DIRC3, ELOCP18, DGKB, EXOC2, RPE65,
ACTG1P13, RFTN1, DPH6, PHF5AP6, DENND2A, ZNF157, LINC00924, CHEK2, VCAN, HNRNPA1L3, LINC00615, ANP32AP1, LOC101927729, CRISPLD1, ZNF664-FAM101A, HMGB3P18, SOX5P1, F5, PLCE1, LINC01933, MYPN, SLC6A15, MIR2392, LY6K, SERBP1,
RPL39P13, CASC20, PPM1A, RNU1-18P, MRPL2P1, DDHD1, HSP90B3P, RBM8B, RERE, PDZD2, ESRRG, RREB1, NACAP9, EFEMP1, CASC9

Set: Optic Disk
